Organism: Sus scrofa
Source: Gene Ontology annotations
Aspect: biological process
Evidence codes: IEA electronic annotation

Genes annotated directly (1):
- SLC15A4 (solute carrier family 15 member 4): involved in, IEA

Further genes annotated to more specific terms (6):
TNFAIP3 ERBIN ZNRF4 NAGK PTPN22 SLC15A3

GO term: regulation of nucleotide-binding domain, leucine rich repeat containing receptor signaling pathway
Any process that modulates the frequency, rate, or extent of a nucleotide-binding domain, leucine rich repeat containing receptor signaling pathway (NLR) pathway.
Identifier: GO:0070424
Parent terms: is a regulation of cytoplasmic pattern recognition receptor signaling pathway
Regulates: regulates nucleotide-binding domain, leucine rich repeat containing receptor signaling pathway
Child terms with annotated genes: negative regulation of nucleotide-binding domain, leucine rich repeat containing receptor signaling pathway (4); positive regulation of nucleotide-binding domain, leucine rich repeat containing receptor signaling pathway (3); regulation of nucleotide-binding oligomerization domain containing 1 signaling pathway (2); regulation of nucleotide-binding oligomerization domain containing 2 signaling pathway (7)
